microRNA set: mir-128
Organism: Homo sapiens
Source: miEAA, miRBase Family precursor

microRNAs (2):
hsa-mir-128-1 hsa-mir-128-2
